Organism: Homo sapiens
Source: Harmonizome dataset DISEASES Text-mining Gene-Disease Association Evidence Scores
Set type: disease
Association: gene-disease associations from automated text-mining of biomedical literature
Measurement: association by text-mining

Genes (9):
HGF, IDO1, CDK6, PGR, MET, TP53, CDKN2A, AR, CCND1

Gene list: endometrial squamous cell carcinoma
